Organism: Homo sapiens
Source: DISEASES (Jensen lab), experiments channel; confidence from 1 to 5

Genes annotated directly: confidence 1, TIGA (12):
- PDE10A (phosphodiesterase 10A)
- XPA (XPA, DNA damage recognition and repair factor)
- LINC03040 (long independently transcribed non-coding RNA 3040)
- CAPZB (capping actin protein of muscle Z-line subunit beta)
- TSBP1 (testis expressed basic protein 1)
- PRDM11 (PR/SET domain 11)
- FOXE1 (forkhead box E1)
- MICOS10 (mitochondrial contact site and cristae organizing system subunit 10)
- BTNL2 (butyrophilin like 2)
- SYT13 (synaptotagmin 13)
- POLR1C (RNA polymerase I and III subunit C)
- NBL1 (NBL1, DAN family BMP antagonist)

Genes annotated directly: confidence 2, TIGA (7):
- PDE8B (phosphodiesterase 8B)
- GALK2 (galactokinase 2)
- DNAAF11 (dynein axonemal assembly factor 11)
- PHF20L1 (PHD finger protein 20 like 1)
- FAM227B (family with sequence similarity 227 member B)
- TMEM71 (transmembrane protein 71)
- FGF7 (fibroblast growth factor 7)

Further genes annotated to more specific terms (95):
ABCF1, AP4B1, ATAT1, BAK1, BCKDK, BCL2L15, C1QTNF6, C6orf136, C6orf15, CCHCR1, CCN4, CD84, CEP128, CEP43, CHRNA9, COL11A2, CTLA4, CYTH4, DCHS2, DCLRE1B, DHX16, FCRL1, FCRL2, FCRL3, FCRL4,
FUS, GNL1, GPR174, HIPK1, HLA-A, HLA-B, HLA-DOA, HLA-DPA1, HLA-DPB1, HLA-DQA1, HLA-DQA2, HLA-DQB2, HLA-DRA, ICOS, IL2RB, IP6K3, ITGAM, ITPR3, KAT8, KCNJ2, LEMD2, LPP, MED22, MLN, MRPS18B,
MUC21, MUC22, MUCL3, OBP2B, PHTF1, POLR1H, POU5F1, PPP1R10, PPP1R11, PRR3, PRSS36, PRSS53, PRSS8, PSORS1C1, PSORS1C2, PTPN22, PYCARD, PYDC1, RAC2, RHOH, RNASET2, RNF39, RPL7A, RPS6KA2, RSBN1,
SFRP2, SFTA2, SLA, SLAMF6, SSTR3, SURF1, SURF2, SURF4, SURF6, TCF19, TG, TMPRSS6, TRIM31, TRIM72, TSHR, UQCC2, VANGL2, VAV3, VKORC1, ZNF646

Term: hyperthyroidism
A thyroid gland disease that involves an over production of thyroid hormone.
Identifier: DOID:7998
Synonyms: hyperthyroid; overactive thyroid; primary hyperthyroidism
Parent terms: is a thyroid gland disease
Child terms with annotated genes: Graves' disease (97)
